Organism: Homo sapiens
Source: Enrichr library Enrichr Users Contributed Lists 2020
Set type: gene lists contributed by users
Resource: https://maayanlab.cloud/Enrichr

Genes (257):
ULBP2 G0S2 HNRNPA1L3 KRT6C RHPN1 WHRN SLC6A14 CGREF1 UNC50 KIAA1549 SLCO4A1 MMP1 KIF14 SLC39A14 SLC7A11 DDB2 RGMB FDFT1 NMRAL1 LCN2 CEP164 ANXA2P2 DMD SALL4 CLDN1
PABPC1L DSN1 PMEPA1 DSG3 RINL ANLN CLK2 FCGR3B FASTKD4 SIM2 FMNL3 GRHL1 PRSS22 ANXA2 EPHX4 KRT6B EDNRA CDH3 HMGA1 SH3TC2 MME S100A11 ZNF276 MKRN1 CD82
FAP KRT23 WNT2 DNAJC9 MDFI RPL6 CD55 RND1 TIMP1 CCND1 FBRSL1 ROBO2 HSP90AA4P HNRNPA1 TNS4 LOXL2 CCL3 PLAUR MKRN4P SRPX2 IER3 COPB1 NUP88 DNAJB1 MAP4K4
NLRP1 TPM2 SLCO1B1 CPNE7 MMP3 RNF39 GPAA1 FCGR3A PLIN2 DUSP4 UNC5CL IPO4 MSLN CCL3L1 CLK1 SLC6A6 MCC CXCL2 COL1A1 GLS2 TAF1A HS6ST2 SERPINE1 SLC7A5 IFT80
HSPA8 ZC3HC1 MMP10 TACSTD2 DDX39A CXCR2 CBX2 FJX1 PDGFB TREM1 LYZ CYP27B1 USP35 HAGHL SERPINH1 IL1RN SELL PLAU HSPBP1 FOSL1 RPP40 CAMSAP1 CTSB PODNL1 IGHG3
C2CD4A TNFRSF12A ACP2 MTHFD1L HNRNPA1L2 SLCO1B3 WDR45B PYCR1 SLC6A20 HSPE1 BTBD19 WDR19 ADAM19 MMP11 TRIM29 CHI3L1 SLC4A11 RPL22L1 PAK1 SYNPO COL9A2 TCF12 LZTS3 YME1L1 COL3A1
CILP2 BHLHE40 USP37 FOXP3 CXCL5 CYP2W1 OTX1 LMCD1 TBX20 DPEP1 HSP90AA1 OLR1 IGHG4 FAN1 CDH13 EVPL TBL3 PPBP PASK SCD MCRIP1 LRRFIP2 TNFSF15 PTPRF CD44
CXCR4 FOXQ1 COL11A1 SMYD3 PMAIP1 COL7A1 TMEM132A IL7R GAS7 PCMTD2 CEMIP MMP7 MUC6 NAA10 PHLDA1 KRT6A DMKN TBC1D15 SERPINB5 KIF26B GALNT6 THOC6 HSPH1 RPGRIP1L COL6A3
LARP1 IGHG2 CCL3L3 SLC11A1 SLCO1B7 SULT1C2 BIRC5 MSANTD3 ULBP3 SNRPE INTS3 PLEKHA4 INTS7 MSX2 WDR74 IGHG1 TRIP10 HM13 EGFL6 GJB4 LDHA MMP12 CXCL3 SLC52A1 ESM1
CXCL1 SFI1 KRT17 MFAP2 MCM10 SERPINA1 MUC5AC PNKP IFT56 KLC1 MIF TBC1D10C ZNF469 ULBP1 CDC42BPB CXCL6 AJUBA INHBA UBE2K EEPD1 C1QTNF1 ACAN RBM17 RASL10B SLC52A2
SLAMF8 CCL18 VMP1 SLC35F5 SULF1 SPTBN2 PSAT1

Set: CvsP
